Organism: Mus musculus
Source: MSigDB 2026.2.Mm, GO biological process

Members (32):
Adi1, Agxt, Ahcy, Ahcyl1, Ahcyl2, Apip, Bhmt, Bhmt2, Blmh, Bphl, Cacna1a, Cbs, Cdo1, Cps1, Csad, Cth, Dpep1, Enoph1, Ggt1, Gnmt, Mars1, Mat1a, Mmut, Mpst, Mri1,
Mtap, Mthfd1, Mthfr, Mtr, Mtrr, Nit2, Nox4

Set: GOBP_SULFUR_AMINO_ACID_METABOLIC_PROCESS
sulfur amino acid metabolic process
Exact source: GO:0000096
